# Neutral lipid storage disease with ichthyosis ORPHA:98907

Organism: Homo sapiens
Source: Enrichr library Orphanet Augmented 2021
Set type: genes associated with a disease
Resource: http://www.orphadata.org/

Genes (101):
ABHD5, ACSL1, ACTR3, ADGRE3, ADIPOR1, ARFIP1, ATG3, ATG4A, ATP6V0E1, BACH1, BCL10, BLVRB, BLZF1, BPGM, BST1, CAP1, CAPZA1, CARD6, CD58, CDA, CHIC2, CMTM6, COQ10B, CPPED1, CSTA,
CTBS, CXCR1, DCAF12, EMC3, ERMAP, FBXO8, FCGR3B, FOLR3, FPR2, GNG10, GPAT3, GTF2B, H2AC6, HCAR2, HCAR3, IFNGR1, IL10RB, IL1R2, IRAK4, LACTB, LIPN, MAPK14, MFSD1, MICAL2, MSRB1,
MXD1, MYL12A, NAMPT, NCF2, NCOA4, NDEL1, NMI, NOP10, NRBF2, OSER1, OSTF1, PCTP, PGM2, PICALM, PLEKHF2, PSTPIP2, RALB, RIOK3, RMC1, RNF13, RNF149, RP2, S100A11, S100A12, SDCBP,
SLC22A4, SLC31A2, SNAP23, SQOR, STX11, TALDO1, TANK, TBC1D23, TMEM140, TMEM154, TMEM50A, TMEM9B, TNFRSF10C, TREML3P, TREML4, TRIM21, TRMO, TUT7, UBAP1, UBE2D1, USP15, VAMP3, VAMP7, VCF1, YIPF1,
ZNF438
